Organism: Homo sapiens
Source: miEAA, NPInter precursor

microRNAs (1):
hsa-mir-320a

microRNA set: RP11-688G15.3
